# Optic Atrophy, Hereditary, Leber

Organism: Homo sapiens
Source: Harmonizome dataset CTD Gene-Disease Associations
Set type: disease
Association: gene-disease associations by manual literature curation
Measurement: association by literature curation

Genes (8):
- MT-ND4 (mitochondrially encoded NADH dehydrogenase 4)
- MT-ND6 (mitochondrially encoded NADH dehydrogenase 6)
- LRAT (lecithin retinol acyltransferase)
- IL1A (interleukin 1 alpha)
- IL1B (interleukin 1 beta)
- RPE65 (retinoid isomerohydrolase RPE65)
- LOAS
- MT-ND1 (mitochondrially encoded NADH dehydrogenase 1)

Link: http://ctdbase.org/detail.go?type=disease&acc=MESH:D029242
